Gene list: GOBP_AMINO_ACID_BIOSYNTHETIC_PROCESS
Species: Mus musculus
Database: MSigDB 2026.2.Mm, GO biological process
Description: amino acid biosynthetic process
Exact source: GO:0008652

Members (58):
Abat, Agxt, Agxt2, Aldh18a1, Asl, Asns, Aspa, Ass1, Atcay, Atp2b4, Bcat2, Bhmt, Bhmt2, Cad, Carns1, Cbs, Cln3, Cth, Dao, Dpyd, Dpys, Folh1, Gabrb3, Gad1, Gad2,
Ggt1, Gls, Glul, Got1, Got1l1, Got2, Gpt2, Hao1, Mthfd1, Mthfr, Mtr, Mtrr, Nags, Nit2, Noxred1, Oat, Otc, Pah, Pcbd1, Pcbd2, Phgdh, Psat1, Psph, Pycr1, Pycr2,
Pycr3, Sardh, Sephs1, Sephs2, Shmt1, Shmt2, Srr, Upb1
